Gene list: DNA replication (GO:0006260)
Species: Caenorhabditis elegans
Database: WormEnrichr library GO Biological Process 2018
Set type: genes annotated to a Gene Ontology biological process

Genes (21):
asfl-1, C11G6.2, cdt-1, crn-1, ctf-4, dxbp-1, F44B9.8, mus-101, pif-1, pola-1, pold-1, pole-2, polq-1, rcq-5, rfc-2, rfc-3, rfc-4, rpa-1, tofu-6, top-1, Y116F11A.1
